GO term: positive regulation of heterochromatin formation
Species: Saccharomyces cerevisiae S288C
Database: Gene Ontology annotations
Description: Any process that activates or increases the frequency, rate or extent of heterochromatin formation.
Identifier: GO:0031453
Synonyms: positive regulation of heterochromatin assembly; up regulation of heterochromatin formation; up-regulation of heterochromatin formation; upregulation of heterochromatin formation
Parent terms: is a regulation of heterochromatin formation; is a positive regulation of cellular component biogenesis; is a positive regulation of heterochromatin organization
Regulates: positively regulates heterochromatin formation
Child terms with annotated genes: positive regulation of silent mating-type cassette heterochromatin formation (1); positive regulation of rDNA heterochromatin formation (1)
Aspect: biological process
Evidence codes: IMP mutant phenotype

Genes annotated directly (1):
- SIR4 (chromatin-silencing protein SIR4): involved in, IMP PMID:26587833

Further genes annotated to more specific terms (2):
- ESS1 (peptidylprolyl isomerase ESS1)
- FKH1 (forkhead family transcription factor FKH1)
